Organism: Mus musculus
Source: miEAA, GO Annotations indirect mature

microRNAs (4):
mmu-miR-495-3p mmu-miR-146a-5p mmu-miR-1192 mmu-miR-26a-5p

microRNA set: hypophysis morphogenesis (GO:0048850)
